Organism: Homo sapiens
Source: miEAA, miRWalk GO mature

microRNAs (24):
- hsa-let-7b-5p
- hsa-miR-100-5p
- hsa-miR-101-3p
- hsa-miR-1226-3p
- hsa-miR-124-3p
- hsa-miR-1296-5p
- hsa-miR-155-5p
- hsa-miR-196b-5p
- hsa-miR-19b-3p
- hsa-miR-200a-3p
- hsa-miR-20a-5p
- hsa-miR-214-3p
- hsa-miR-221-3p
- hsa-miR-23b-3p
- hsa-miR-24-3p
- hsa-miR-26a-5p
- hsa-miR-26b-5p
- hsa-miR-30a-5p
- hsa-miR-320a-3p
- hsa-miR-331-3p
- hsa-miR-34a-5p
- hsa-miR-532-3p
- hsa-miR-615-3p
- hsa-miR-744-5p

microRNA set: GO0001711 endodermal cell fate commitment
